Medial septal nucleus
Mus musculus (genes given as human orthologs), Harmonizome dataset Allen Brain Atlas Adult Mouse Brain Tissue Gene Expression Profiles

A nucleus in the septal area, coextensive with the diagonal band of Broca; it has afferent and cholinergic efferent connections with a variety of forebrain and brain stem areas including the hippocampus, the lateral hypothalamus, the tegmentum, and the amygdaloid bodies. (BRENDA Tissue and Enzyme Source Ontology, BTO_0002446)

Set type: tissue
Association: gene-tissue associations by differential expression of gene across tissues
Measurement: gene expression by in situ hybridization

High expression (677):
LPAR5, OR51I2, NUP205, PCDHAC1, PLCE1, GNRH1, GBX1, ELFN1, CACNA2D2, HTR1A, SHOC1, C17orf75, NGFR, SCN3A, SACK1B, RAB4B, OR51F2, LEO1, SCGB3A2, CFAP20DC, HACD4, DTL, ANGPTL7, MRPS11, MZF1,
PGLS, CD164L2, ODF1, SELENOO, CREB1, OR52B4, RAB3B, PILRA, C1QTNF3, NXPH2, SLF1, GPATCH2, SYT4, TMC7, SGCD, AICDA, NIPSNAP2, CNNM3, EPHX2, INSRR, CGA, TAS2R42, RAB33B, PLB1, ZFR2,
CPB1, CNGA4, PRPF40B, MALSU1, CDC20, DIO1, OR2V2, SNX33, CARF, SLC26A1, CBR4, MON1B, MBD5, NTRK1, RXFP3, TARBP2, ENY2, LGSN, LANCL3, RECQL4, GLT6D1, C6orf15, PTPN11, SLC32A1, ZFYVE26,
PRKN, POLK, AGBL3, LRRC38, TMEM65, FUT7, CSRNP3, SLITRK4, RHBG, GPR65, LHX6, LINS1, RAB44, SPAG11B, PLXNB3, PTPRS, FAIM, XRN2, RALYL, PFN3, SMURF2, SLC10A2, CCT6A, UVSSA, ABCC6,
ZDHHC17, SEMA3C, IDH2, BMX, PPARGC1A, CHST3, COL11A2, DLL4, ACE2, MID2, ZFP90, SPACA3, YTHDC1, TRPC4, PCDHB11, KLHL21, ARRDC3, PLD5, WDR33, KISS1R, GUSB, CD72, ADCK1, ADAMTS16, CCDC177,
DSCAM, ENTPD8, KIF11, MAPT, C19orf18, C1orf146, TMPO, ANKRD17, C5, PGLYRP3, VPS51, DOCK5, PHYH, TIFA, MTF2, TTC12, GDPD3, ACO1, LRRC55, PPEF2, HAUS6, PPT1, ICA1L, TRPC7, C12orf60,
PEX12, LSM1, CLTRN, DUSP22, REST, CDH8, AMIGO1, CLPB, LOC100505767, TCF3, AADACL4, C1D, CALHM4, PTPRH, ACSM5, TEKT3, LYPD6, DRC9, GTF2H3, ZFP64, LYPD8, TP53, SLC12A1, GRK5, SLC4A3,
LZTS1, GTPBP1, ORMDL2, PABPN1, ZNF394, ABCB4, KLRD1, ACADVL, NFATC3, IGBP1, SNX13, ANKRD13D, TMEM253, CTNNA2, AGRP, UNC45A, CBX7, INSYN2A, CTRL, DALRD3, KCTD20, FREM2, ADH4, CTPS1, TDRD7,
GINS3, NDUFC1, MAU2, NUP214, RBBP6, MAGI3, NFRKB, SMC2, ZSCAN20, NALCN, OSBPL9, ALG6, TMED7, PSTPIP2, ATG5, C1orf54, GUF1, NUDT14, TRAF3IP2, ABHD15, VAV1, APOLD1, SHOC2, GJB3, SQOR,
HHAT, TPPP2, AVPR1A, SLC44A2, TSPAN4, FAM174C, RASSF8, ANGPTL3, POPDC3, PIERCE2, URGCP, RIPOR2, ISG20, ERCC6L, SLC19A3, PIGM, PTX3, ATG4A, ARFGEF2, ZSWIM5, PCDHGA2, RAC2, CRK, ASCL1, CAPN7,
LRAT, ASPM, ABCB10, OR4M1, MAGT1, ONECUT2, MSGN1, ACSF3, KCND3, GABRA3, SRSF1, ADAP2, GAD2, ALDH4A1, DDX50, PATL2, IL4R, CSN3, HPSE2, KLK9, HOXD10, TPRKB, SSMEM1, PLA2G4F, HEXD,
GJD4, ASB12, ZNF804A, IPO9, AASDHPPT, NRP2, ZBTB14, CLIP2, ISOC1, SFR1, PARP8, ZNF488, GPR55, VPREB3, DNAJC17, ZFP3, TEX10, CSF3R, GRTP1, E2F5, DNAJB9, YY1, EVPL, ANO1, P3H3,
KIF3A, JAM3, RNF20, SLC22A2, BACE2, NKAPD1, PREX2, CCL5, CASP6, ATAD3A, ODAD2, AK2, MFAP3, FSTL5, EXOC3, MEST, OAS2, ASB7, PDGFRA, ETNPPL, KCNK15, NEU4, HS6ST3, PTGS1, PPP1R16A,
IBSP, CPA5, SMIM5, OR8H1, MAJIN, SP4, ITGAD, PLEKHA8, CIMAP2, SLC17A9, MYD88, TMEM81, KCTD10, ARHGEF15, DENND6A, HACL2, PDLIM5, MARCHF6, ARMCX5, MMP27, CRHR2, B3GALT1, ADAMTS10, WDR17, CREBRF,
TACR3, C11orf91, SYT8, OR51D1, BAHCC1, CTDP1, FHL5, RPP30, HCAR1, RNF215, CWH43, KCTD21, H3C15, KRT7, NTN4, CCER1, GTPBP4, GLP1R, ZDHHC7, ZMYND15, SREBF1, C4orf33, ZIC4, NR2F2, AQP8,
MAP1S, GPR149, KANK1, ANKRD27, UNC79, GAD1, ETFB, NPB, DUSP10, VPS28, SLC45A1, XIRP1, ETFA, DYNLT5, IL22RA1, KCNJ2, GNL3L, TACR1, AP5S1, TPO, TRHDE, GDPD2, RAD51C, ITPK1, BIRC2,
SH2D7, ARHGAP4, SAR1A, BLOC1S2, AMBN, YWHAB, GNPNAT1, PRSS21, H2BW2, FIGLA, RANBP6, USP37, SMNDC1, ZNF274, FBXL18, KRT36, TTC23L, ANKRD39, GRIP1, TP53BP1, SPINDOC, PYY, RERG, CHAT, SLC25A29,
DENND1B, TMBIM4, POLR1H, TM4SF20, HMMR, ALDOB, ZBTB41, GOT1, GTF3C2, SYT14, SRSF3, TRAM1L1, CASP4, DHRS13, TMEM238, FGFRL1, ALDH3A1, NIPSNAP1, SMAD5, KLHL32, GPR158, PTGR2, MEI1, CNTN1, ANAPC13,
MEGF11, RSPO4, ATP11B, MN1, OXSR1, CYTIP, RMDN1, HOXA6, DYDC2, TMED6, RFTN1, CNTN5, TKTL1, XPR1, PRC1, USP39, TSLP, KDM5A, ARHGEF39, HMGN1, LBX1, RNASE13, NUDCD1, SERPINI2, RASGRP2,
NBR1, GPX5, TRPM6, SLC6A1, CEBPA, SOS2, NKAIN2, PSMA8, TP73, TGDS, MARCHF7, SNX22, C1orf162, TPD52L3, CSPP1, TRHR, SCN5A, ZDBF2, GABRG3, PALMD, MAK, ZBTB35, CCDC180, MCHR1, KCNK16,
SPATA7, CDH5, SETD5, SSPN, UQCRC1, SOCS3, FCAMR, MAGOHB, TRMT1, POLE, PEMT, WSB1, GABRA1, SATB1, UPB1, SEMA3A, IDUA, LENG9, XPO1, CAV3, NARS2, RAPGEF3, CLDN19, NAA35, SELE,
AXDND1, SNX29, RABIF, CSMD3, RUNX1, IVD, XKR9, BUB1B, PDE3A, FAM161A, PCDHA3, NXPH1, GPRIN3, POT1, FAHD1, VSIR, LAMA3, MOB1B, PPP6C, RAB9A, LRTM1, NAV1, TRIM21, QRFP, GLRA2,
TP53INP1, POSTN, ECI2, PGAP1, ECM2, PPP1R3D, CD207, ACVRL1, PDCD6, MRPL50, GDPD4, FHL1, MFSD1, CECR2, TMEFF2, HS1BP3, BLTP1, CYSLTR2, OOEP, NXPE2, EIF2A, AGGF1, MBNL1, RC3H1, CHRAC1,
PARD6G, ZSCAN21, SPATA18, TTLL8, LIPK, CTBP1, UBAC1, TMEM39B, NSG2, ISL1, FBXL7, SLC31A2, ENAM, RYR2, SLC5A7, C14orf180, TMOD3, DSC2, OBSCN, UBE2E1, NDUFB9, MAMSTR, ATP13A5, ERI1, ZBED5,
CRB1, HTR4, FANCL, NUDT2, GOLGA7, BIRC3, STK26, PTP4A2, SEC61A2, ERP44, ATRAID, APOBR, DCTN1, TBCE, PARVB, RAB21, CCDC27, MYOCD, DYNC1LI1, OTOS, PPARGC1B, PSEN1, OSBPL2, NPHS2, MPZL1,
PCDHA11, ALOX15, AP1M2, COL23A1, SLC10A4, CCDC154, FRMD8, EXOC5, AKAP1, KANSL2, MTNAP1, CABYR, KLHL36, BRD7, SLC8A1, TMEM273, GLOD5, BBS4, GPRASP3, TAFAZZIN, ANO4, TSPAN15, FZD7, NMRK2, FAM50A,
PLOD1, MEGF10, PTP4A3, TSPAN10, EXOC1, ARHGAP27, MYT1L, FGFBP1, PTPDC1, METTL27, MAPK15, SNX7, GTSF1L, BMP4, LIMS2, CHEK1, LMBR1, NOXA1, TMEM131L, REG4, WTIP, MDC1, MPPED2, ATF5, RAB31,
RRS1, LPAR1

Low expression (792):
DCAF6, SPDYA, EVC2, CRIPT, C2CD3, TAB3, NAALADL1, HOXD12, NPL, RGS18, TRIML1, MON1A, PAX5, DDX56, EPG5, UBE2R2, FNIP2, BCL2L13, CD40, FIBIN, CABP2, TMEM62, RS1, SLC60A2, ISM1,
TMEM37, ZNF638, FLNC, ICAM4, LIN54, CRLF1, TLR5, ERCC6L2, SLFN12L, FBXL9P, MLEC, YOD1, PHF21A, VSIG1, PRICKLE3, MRPS24, MAGEA10, FSD2, HPS6, CCDC33, DTX3L, CSRP3, HDDC2, LRG1, PRDX4,
TMIGD1, MKNK2, ECM1, PLEKHO1, KRT80, FILIP1L, MYBPHL, DTX2, RP1, TTF2, CCDC8, LRCH4, SYNRG, NIM1K, ADGRF3, PRKAA1, PSMD10, FGD4, CHCT1, ADRB2, SUGCT, LATS1, MS4A5, MGST3, TMEM150B,
LARP7, ABCC1, CAPN3, FUT2, NAPSA, ZFP36L2, TLX3, ADIPOR1, KRT31, OR7C2, BCHE, CEP85, TMEM230, TIRAP, DHDH, MICU1, SLC3A2, CALU, CCDC178, SVIL, AFF1, NANOG, CDK2AP1, CCDC182, URB2,
CFAP119, MUCL3, SVOPL, CTBS, TAMM41, STAB2, WNT10B, LRRN4CL, TEX30, ANAPC1, SARM1, AP3S2, CCDC14, ITPKC, HNRNPH2, FKBP7, CRTAM, IKZF5, SLC25A20, RGS19, AK3, TRNAU1AP, SALL2, MRPS21, TOMM22,
GBP4, ADAMTSL4, LSG1, PEAK1, CYP1A2, CGAS, SPP2, PLA2G4B, MBTD1, ROMO1, NPNT, C1QBP, MRPL53, TSPAN12, NOX3, PPP4R3B, SLC25A53, SFTPD, BPIFB1, FTH1, OSGIN2, CYTH4, IQUB, CELA2A, VGLL4,
SLC25A45, FAAP24, HK3, CKMT2, SERTAD3, MYADML2, INSM2, CDA, REL, ABCB6, RBMX, PRMT7, ACOX2, POMT1, FETUB, NOBOX, ALKBH2, IGFBP1, CAV2, TFDP2, CD226, GLE1, ZC3HAV1, BLNK, RAP1GAP2,
NXPE3, GPR132, LCAT, ATP8B1, PSMD11, SPPL2C, MRPS18C, MTUS1, GIMAP1-GIMAP5, CCDC191, MYO5C, DAPL1, TDRD9, PLA2G5, HOXD1, CHD9, HPS3, ANAPC11, TRIAP1, CCDC93, FOXD2, SSNA1, NAA20, ZNF18, SERINC2,
OARD1, TNKS2, NKAP, DAXX, RTN2, RBM46, HEYL, DPCD, OIP5, TXNL4B, CRP, ACSM3, ZNF217, POLA2, ARHGAP44, COASY, MYORG, A4GNT, TMEM231, RNF112, H2BC18, YRDC, NHSL1, SLC35G1, TRIM14,
PELP1, ATP2A3, CARS1, NLRP6, CLDND2, PRRG1, SLC13A4, WDR70, BRI3, GNB5, ITIH1, SNX2, LAMC2, FBLN5, EXTL2, VNN1, MRPL55, NR6A1, DNAJC25, COLEC11, LARP6, PI15, SI, DCPS, CCDC198,
USPL1, LETM1, PTGR1, TRMT13, ITIH4, NUP62, OCA2, BCL9L, CTRB2, TBP, NMNAT1, COX6B2, HAGH, PSMD7, ZNF526, SPOUT1, NKAPL, TMEM106A, MST1R, WARS2, LRRN4, CYB5R4, COLGALT2, CSAD, TBC1D2,
PRSS38, CXCR6, AIMP1, CLVS2, RPL27, DCP2, ACBD7, CMTM3, TTC24, YPEL5, PTPN22, CAPN9, POU4F2, GLIPR2, TRMT10A, DDX46, SAE1, ZNF473, F5, MS4A3, CCDC110, TNFSF12, MRGPRX1, MME, PCK1,
HOXB9, RBFA, PDCD11, B9D2, G6PC2, UGT2A3, BLZF1, LIG3, TPP1, VRTN, GANC, CSNK1D, C1QTNF12, SKIC2, TRMO, TCF19, UBE2G1, RHOBTB1, UBA3, ALOX5, DAZAP2, CDC42BPB, TMEM14C, DCLK1, DNAI1,
PDPN, GORAB, CCDC73, HNRNPA2B1, CASP14, FBXO43, TUFT1, DPP7, SNF8, FSAF1, STAG1, HDHD2, ZNF112, DELE1, ARMC7, PLA2G2C, AMPD1, SLC39A8, LRRC32, CFAP276, NOAZFP, MARCHF10, CCDC102A, TIMM17B, PABPC1L,
KRT27, SASH3, CCDC22, LYSET, SLC25A22, RHOU, B3GNT4, ZNF277, SLC7A8, SCEL, KLHL28, CPN2, COMMD9, TEP1, PCBD1, UBE2W, ITSN2, SDSL, WASHC5, CST9L, TECRL, ZNF354C, IFNB1, SYT15, HOXC10,
PCP2, PLAA, TOB2, KANSL1L, RWDD3, PODN, GATAD2A, TEPSIN, H2AJ, BCL2, AEN, IFNG, TIMM10B, DMGDH, SYT9, PGBD1, CASS4, CNTF, EDARADD, BCL2L11, BORCS8, SPAM1, INHBB, SORD, TMEM217,
PARP14, UAP1, SACK1F, METRNL, ST3GAL5, UCK2, WDR62, TNNT2, S1PR4, FCGBP, SAMD15, MAP3K13, RBM38, KCNA10, C1orf198, CBY2, FZD9, AGAP1, GCDH, S100A1, RIGI, KCTD18, WDR76, RNF182, STAP2,
PXMP4, MTPAP, PUS7L, ABCD2, KCNRG, PRDM5, TANGO6, ULK4, SPEF2, C2orf68, MED22, OSBP, HLCS, CD14, TCF23, RNF212, JAK3, TXNL4A, GLRA4, SALL4, EID2, ARRDC2, TTC9C, C15orf61, AQP11,
HAAO, SCNN1B, NKPD1, GNPDA1, GNA13, TFIP11, CSRNP1, GPS2, RIN3, KIF26B, CHCHD6, EI24, CFL2, MREG, MRPL52, GGT6, MTR, STEAP4, MYO7A, PSMB9, AP4B1, IGFBP6, TMEM52B, NIFK, MRPL18,
MRM1, SLC29A2, GTF3C4, C8orf33, GNG3, BFAR, TBL1XR1, CASTOR1, PRSS12, SNPH, ST6GALNAC1, TEX2, PCK2, C1R, TTI2, ROR2, FHIP1A, NDUFB3, KCTD14, TLN2, PSMD13, ANKMY1, ANTXR2, RBPMS2, ANKRD33,
ZSCAN30, BABAM1, YEATS4, HSPB2, HOXD3, ZNF513, OR13D1, SCX, DDX20, ACSS3, XKR7, TRIM33, TCAP, FBXW9, HFE, HSPBAP1, C11orf86, TMEM87A, C8A, LYSMD1, ADAMTS17, ELOVL4, RBM8A, HS3ST1, C2orf80,
CD55, CHMP3, ROBO2, GAS2, TMEM208, FKBP8, SLC16A1, NR2F1, DESI2, LIPM, PRX, TGM1, IFI35, ITGB3, LDHC, TM4SF4, ADORA1, SQLE, SLC38A11, TOPBP1, SLX4IP, MUTYH, CDKL3, DIRAS2, SEPTIN9,
IRGM, SUSD1, GRXCR1, MBD1, SPATA19, ELOA, SAMD10, WDR44, TCIM, NEU1, TERF2, CDC26, ARHGAP15, TMEM60, MYB, GSTK1, DRAM2, CFAP52, WDR31, BMPR1B, SLC27A3, TAAR2, AMMECR1L, SCMH1, LUZP2,
USP35, ZNF623, UBE2E2, CDV3, ZNF48, NIBAN2, ZBTB4, CNDP2, FJX1, NR1D1, EIF1AD, NPM2, TTLL4, SGO1, UGT1A4, CIPC, BCL7B, RNF19A, NIBAN1, PSD4, NUMA1, ARHGAP24, PARD6A, SP1, PCBD2,
PIEZO2, RHOV, SNAP29, LCORL, VAV2, PHOSPHO1, MRGPRF, RNF220, IL1R2, HORMAD2, OTOP2, METTL14, PHLDA2, TRIM38, LRRC75B, VWC2, ZNF322, JPH1, ANKRD9, ARFRP1, PSTPIP1, FAABTP, MFSD8, DNAJC28, FAM124B,
TAS1R2, NMI, MTCH2, PIGC, ATP6V1F, TET3, IRAK4, TAOK3, NID2, IL1R1, EDF1, SYCN, CPSF3, RGP1, FOXR2, PXN, EDN3, SPATA33, HCK, C1orf159, C10orf71, SNX4, GDPGP1, R3HCC1L, LAMP5,
ZC3H8, SLA2, EMILIN2, GTF2A1L, AIRE, GDF7, TWF1, MLYCD, MOAP1, ARTN, NOL8, CFL1, THAP12, PARP10, PNPLA3, TRAPPC2, CSGALNACT2, TRAPPC1, WNT9A, CCDC17, STOML2, YBX3, JAK2, BRAP, ADCY3,
MFAP1, NPVF, LPO, ZC3H18, C1RL, GTPBP10, KLB, HEMK1, SMTNL1, HMG20B, F13B, POU4F1, PRPF8, MINDY1, TMEM154, MED18, COPS9, ACKR4, CD40LG, CHCHD5, TACC3, MAPKAPK3, BCDIN3D, CCDC174, C1QL4,
SLC30A3, HSPB6, FBXW5, RHBDF2, TRMT5, RXRB, TMEM140, GDF2, ATG7, PLEKHO2, COXFA4L3, PSCA, DUSP29, POLR2G, MIER3, SEC23A, NUP155, SMYD4, NSMF, C5orf63, IDI1, SHISA5, PARPBP, SPOCK1, TMEM139,
ZNF507, ACTRT2, KCNS3, HMBOX1, MYADM, EFR3A, CEP57, TMEM98, TAF7L, NINJ2, TIPRL, RUVBL1, HOXD4, ZBTB24, XYLB, PLCZ1, COQ10A, NEUROD1, FN3K, FITM2, BCAT2, ZKSCAN3, INTS7, GREB1, CCDC43,
SLITRK5, ARB2A, THEM6, IHH, SPACA9, DAPK3, PKD2, MAP3K6, CLEC12B, CLN8, KLHL42, POMGNT1, ZIK1, FOXF1, ATP4A, VPS37B, STK11IP, ZNF426, LYAR, TULP1, TFAP2C, PC, BOLA3, C5orf15, KCNJ1,
SELENOK, CXCR2, CLDN4, BIRC7, ROR1, MYOC, PSRC1, XPOT, FMR1, NOC4L, SPIRE2, TREH, UQCR11, EYA1, KLF7, ARSA, AP5Z1
